Organism: Homo sapiens
Source: Enrichr library BioPlex 2017
Set type: proteins that physically interact with the named protein or belong to its complex
Resource: http://bioplex.hms.harvard.edu/

Genes (29):
AMOT, AMOTL1, C11orf24, CACNG5, CENPF, CHD1L, CLEC4E, HECTD2, HERC2, KIF1A, LIG1, LIG3, LTBR, MPDZ, NF2, NUP54, NUP58, PARP1, PARP11, PARP12, PATJ, PLPPR1, RNF114, TJP1, TNFAIP3,
TNFRSF13B, TNKS, TNKS2, XRCC1

Set: RNF166
